# POLR2AphosphoS5 G1E-ER4 mm9

Organism: Mus musculus
Source: Enrichr library ENCODE TF ChIP-seq 2015
Set type: target genes near binding peaks of a transcription factor in ChIP experiments
Resource: http://genome.ucsc.edu/ENCODE/downloads.html

Genes (1943):
1110002L01Rik, 1110004F10Rik, 1110038B12Rik, 1600014C10Rik, 1600020E01Rik, 1700001J03Rik, 1700003G18Rik, 1700008J07Rik, 1700012D01Rik, 1700028E10Rik, 1700030N03Rik, 1700034P13Rik, 1700086O06Rik, 1700123O20Rik, 1810009A15Rik, 1810024B03Rik, 1810044D09Rik, 2010109A12Rik, 2010320M18Rik, 2310033P09Rik, 2410002F23Rik, 2410006H16Rik, 2610020C07Rik, 2700046A07Rik, 2700054A10Rik,
2810013P06Rik, 2900009J06Rik, 2900060B14Rik, 3110009E18Rik, 3110040N11Rik, 4632427E13Rik, 4833417C18Rik, 4930405A21Rik, 4930413G21Rik, 4930471M09Rik, 4930502E09Rik, 4930515G01Rik, 4930581F22Rik, 4931414P19Rik, 4931440J10Rik, 4932441J04Rik, 4933416M07Rik, 5031425E22Rik, 5430402O13Rik, 5430405H02Rik, 5430416N02Rik, 5730408K05Rik, 5830454E08Rik, 6030468B19Rik, 6430706D22Rik,
9130221H12Rik, 9330133O14Rik, 9430060I03Rik, 9530052E02Rik, A630066F11Rik, A630072M18Rik, A930005H10Rik, Aagab, Abcb10, Abcb6, Abcb8, Abcc8, Abce1, Abcf1, Abcf3, Abhd18, Abhd2, Acbd5, Ache, Acin1, Aco1, Acot8, Acss1, Actb, Actr3,
Adam17, Adat2, Adat3, Adgrf2, Adgrg3, Adhfe1, Adk, Adpgk, Adrb2, Aen, AF357399, Aff1, Agbl1, Agpat1, Ahctf1, Ahsa1, AI597479, Aimp1, Aimp2, Airim, Ajm1, Akap8, Akap8l, Akt1s1, Akt2,
Aldh16a1, Aldh4a1, Aldoa, Alg1, Alox5ap, Alyref2, Amd1, Amd2, Amdhd2, Amigo3, Anapc10, Ankrd11, Ankrd13a, Ankrd23, Ankrd27, Ankrd33, Ankrd37, Anln, Anp32e, Ap3m1, Ap3s2, Apex1, Aqp8, Arb2a, Arf4,
Por, Arhgap23, Arhgap33os, Arhgap45, Arhgdig, Arhgef1, Arid1a, Arid5a, Arl15, Arl2, Arl4a, Arl4d, Arl6ip1, Armc5, Arnt, Arrb1, Arrdc2, Arrdc3, Art4, Asb1, Asic4, Asnsd1, Asxl2, Atf1, Atf4,
Atf5, Atg2a, Atg4d, Atg9b, Atp1b2, Atp5f1e, Atp5if1, Atp5mc1, Atp6v0c, Atp6v0c-ps2, Atp6v1b2, Atp6v1f, Atp6v1h, Aup1, Aurka, Aurkb, AV051173, Azi2, B2m, B3galnt2, B3galt4, B3glct, B930059L03Rik, B9d2, Bach1,
Bag3, Baiap2l2, Bard1, Bax, Bbs10, BC003965, BC005537, BC017158, BC031181, BC048609, BC049715, BC049762, BC053749, BC090627, BC107364, Bcas2, Bcas3, Bcat2, Bccip, Bckdha, Bclaf1, Bet1l, Bglap2, Birc2, Bivm,
Bkgd, Blcap, Blvrb, Bmp2k, Bola1, Bora, Bphl, Brca2, Brd8, Btbd9, Btf3, Btg1, Btg2, Bud13, C130036L24Rik, C330018D20Rik, C87436, C8g, Ca2, Cab39l, Cabp5, Calm1, Calm2, Calm3, Calr,
Canx, Capn10, Capns1, Caprin1, Caprin2, Capstert, Carf, Cars2, Cat, Cbll1, Cbr4, Cbx3, Cbx5, Ccdc12, Ccdc137, Ccdc174, Ccdc77, Ccdc78, Ccdc97, Ccnb2, Ccne1, Ccnf, Ccng1, Ccni, Ccnl1,
Ccnt2, Ccrl2, Cct3, Cct7, Cd164, Cd2bp2, Cd46, Cd47, Cd68, Cdc123, Cdc20, Cdc42ep2, Cdc42ep4, Cdca8, Cdh24, Cdipt, Cdk11b, Cdk12, Cdk14, Cdkn1b, Ceacam3, Celf5, Cenph, Cenpk, Cenpn,
Cenpo, Cep350, Cep70, Cep89, Cep95, Cetn3, Cfap161, Cfap92, Cfl1, Cflar, Chaserr, Chchd5, Chd2, Chkb, Chmp2a, Chrac1, Cic, Cimip2a, Cip2a, Cirbp, Cisd2, Cited2, Cited4, Ckap2l, Cks2,
Clasp1, Clcn4, Cldn13, Clec11a, Clhc1, Clic1, Clk1, Clk4, Cln5, Cln8, Cltc, Cmas, Cmc2, Cnbd2, Cnbp, Cnot3, Cnot8, Cnppd1, Cntrob, Coa4, Coa5, Commd1, Comt, Cop1, Cops5,
Cops9, Cox18, Cox20, Cox5b, Cox6b2, Cox7a1, Cox8a, Coxfa4l2, Cpox, Cpsf2, Crat, Creg1, Crip2, Crk, Crlf3, Cry2, Csde1, Cse1l, Csf2rb, Csf2rb2, Csnk2b, Cspp1, Cstf1, Ctdnep1, Ctdp1,
Ctnnbl1, Cuedc2, Cul4a, Cwc25, Cwc27, Cyb561d2, Cyb5r1, Cyc1, Cyp20a1, Cyren, D030040B21Rik, D030047H15Rik, D030056L22Rik, D17H6S53E, D2hgdh, Daam1, Dand5, Dapk3, Dapp1, Dars1, Dbi, Dbnl, Dcaf11, Dcaf8, Dctn6,
Ddah2, Ddb1, Ddias, Ddit3, Ddx17, Ddx39b, Ddx3x, Ddx5, Ddx54, Dedd2, Def8, Dele1, Dennd6a, Depdc1b, Dgcr8, Dhdds, Dhdh, Dhrs11, Dhx30, Dhx9, Diaph3, Dido1, Dlst, Dmwd, Dnaaf10,
Dnaja1, Dnaja3, Dnajb14, Dnajb2, Dnajb4, Dnajb6, Dnajb9, Dnajc19, Dnajc5, Dnajc8, Dnase2a, Dnm1l, Dohh, Dph5, Dph6, Dpy19l3, Dqx1, Drc8, Dsn1, Dtymk, Dus3l, Dusp1, Dusp11, Dux, Dynll1,
Dynlt2a2, Dynlt2a3, Dzip3, E030018B13Rik, E130215H24Rik, E130317F20Rik, E230016M11Rik, E2f3, E2f8, E4f1, E530011L22Rik, Eaf1, Eapp, Ech1, Echs1, Eci1, Eed, Eef1a1, Eef1d, Egln2, Ehbp1l1, Ehd1, Eif1, Eif2ak1, Eif2b1,
Eif2b4, Eif3a, Eif3b, Eif4a1, Eif4a2, Eif4e2, Eif4ebp1, Eif4g2, Eif5, Eif5b, Elac2, Elf1, Ell, Elmo3, Eloc, Elp5, Elp6, Emc10, Emc7, Eme2, Emilin2, Emsy, Epb41l4aos, Epc1, Epm2aip1,
Epn1, Epor, Eral1, Ercc6l2, Erh, Erln, Ermard, Ermardl1, Ermardl2, Esyt2, Etf1, Etfb, Etnk2, Etohd2, Exoc8, Exosc5, Exosc6, Faap24, Fadd, Fahd1, Fam117a, Fam117b, Fam131a, Fam162a, Fam227b,
Fam53c, Fam72a, Fam98b, Fancf, Fanci, Fancl, Farsa, Fau, Fbxl18, Fbxl22, Fbxl9, Fbxo22, Fbxo31, Fbxo38, Fbxw11, Fbxw5, Fbxw7, Fdx2, Fem1b, Fermt3, Ffar1, Ffar2, Fgd4, Fhip2b, Flcn,
Fnbp4, Foxk2, Foxred1, Foxred2, Frat1, Frat2, Fth1, Ftl1, Ftsj3, Fubp1, Fus, Fuz, Fxn, Fyco1, Fzd5, Fzd7, G3bp1, Gabarap, Gabpb2, Gadd45a, Gadd45g, Gadd45gip1, Gan, Ganab, Gapdh,
Gapdhs, Garem2, Garin5a, Gart, Gas5, Gatc, Gclm, Gcn1, Gemin2, Get3, Get4, Gfi1b, Gfpt1, Git2, Glb1l, Glo1, Glrx2, Glrx5, Gls, Glul, Gm10052, Cycs, Gm13276, Gm13277, Gm13279,
Gm13363, Gm13710, Gm14023, GM14548, Gm15760, Gm16023, Gm16062, Gm16675, Gm16853, Gm19710, Gm1976, Gm20337, Gm2061, Gm2518, Gm38431, Gm5113, Gm5129, Gm5617, Gm5643, Gm6225, Gm6607, Gm7008, Gmeb2, Gmpr, Gnai3,
Gnasas1, Gp1ba, Gp5, Gpalpp1, Gpank1, Gpbar1, Gpr146, Gpr3, Gps2, Gpx1, Gpx4, Grcc10, Grk6, Gse1, Gsk3a, Gt(ROSA)26Sor, Gtf2a1, Gtf2a2, Gtf2b, Gtf2e1, Gtf2f1, Gtf2h1, Gtf2h3, Gtf3c6, Gtpbp8,
Gucd1, Gypa, H1f1, H1f2, H1f3, H1f4, H1f5, H1f6, H2-D1, H2-L, H2-T10, H2-T3, H2ac1, H2ac10, H2ac11, H2ac12, H2ac13, H2ac15, H2ac18, H2ac19, H2ac20, H2ac21, H2ac22, H2ac23, H2ac25,
H2ac4, H2ac6, H2ac7, H2ac8, H2aj, H2ax, H2az1, H2bc1, H2bc11, H2bc12, H2bc13, H2bc14, H2bc15, H2bc18, H2bc21, H2bc22, H2bc23, H2bc24, H2bc26, H2bc3, H2bc4, H2bc6, H2bc7, H2bc8, H2bc9,
H3c1, H3c10, H3c11, H3c13, H3c14, H3c15, H3c2, H3c3, H3c4, H3c6, H3c7, H3c8, H3f3b, H4c1, H4c11, H4c12, H4c14, H4c16, H4c17, H4c18, H4c2, H4c3, H4c4, H4c6, H4c8,
H4c9, Hadha, Hadhb, Hagh, Haghl, Hamp, Hamp2, Hars1, Hars2, Haus2, Haus4, Hax1, Hba-a1, Hba-a2, Hbb-b1, Hbb-b2, Hbb-bs, Hbq1a, Hbq1b, Ppox, Hddc3, Hdgf, Hdlbp, Hebp1, Hectd4,
Herc1, Herc2, Herpud1, Hes6, Hexim1, Hhex, Higd1a, Hint3, HIST1H2AP, Hmbs, Hmg20a, Hmgb2, Hmgn2, Hnrnpa1, Hnrnpa2b1, Hnrnpab, Hnrnpc, Hnrnph1, Hnrnpk, Hnrnpl, Hnrnpll, Hnrnpm, Hnrnpul1, Hps5, Hsp90aa1,
Hspa5, Hspa8, Hspa9, Hspb6, Hspb9, Hspd1, Hspe1, Htra2, Hyal2, Hyal3, Hypk, I830077J02Rik, Ibtk, Icam2, Icam4, Icam5, Id1, Idi1, Ier5, Ifitm2, Ifna12, Ifnar2, Ifrd1, Ifrd2, Ift27,
Ift80, Igflr1, Ik, Ikzf1, Il4, Il4i1, Il4i1b, Immt, Imp4, Impact, Impdh2, Inafm1, Incenp, Ing1, Ing5, Inka1, Ino80d, Ino80dos, Inpp5d, Inpp5k, Ints6, Ipp, Iqch, Irf2, Irgm1,
Irgm2, Irgq, Irs2, Isca1, Isca2, Isoc2b, Ist1, Isy1, Itfg2, Itgb2, Ivns1abp, Izumo1, Jmjd6, Jpt1, Junb, Kansl1, Kansl2, Kat2a, Kat8, Kbtbd7, Kcnab3, Kcnk7, Kcnn4, Kcnq1ot1, Kctd20,
Kctd7, Kdm5a, Kdm8, Khsrp, Kif20a, Kif5b, Kif9, Klf1, Klf13, Klf6, Klhl18, Klk13, Klk6, Kmt2b, Kmt2e, Kmt5c, Kntc1, Kptn, Krt13, Kxd1, Lactb2, Lamtor1, Dld, Lemd2, Leng1,
Leng8, Leng9, Letm2, Lgals4, Lgals6, Lgr6, Lhb, Lias, Lig1, Limd1, Lin37, Lin7b, Lmna, Lmntd2, Lmtk3, Lnpep, LOC100504608, Lockd, Lrpprc, Lrrc28, Lrrc41, Lrrc57, Lrsam1, Lsm14a, Luc7l,
Lyl1, Lypla2, Lyrm2, Lztr1, Mad2l1bp, Madd, Maf1, Magoh, Maip1, Mak16, Malat1, Man2c1, Manf, Map2k2, Map3k10, Map3k12, Mars1, Mars2, Mat2a, Matr3, Mau2, Maz, Mbd6, Mboat7, Mcee,
Mcl1, Mcm4, Mcm6, Mcph1, Me2, Med21, Med22, Med25, Med29, Mepce, Mesd, Metap1d, Mettl1, Mettl23, Mettl6, Mfap1a, Mff, Mfsd11, Mfsd2b, Mga, Micall2, Micos13, Mims2, Mir106b, Mir126a,
Mir142, Mir144, Mir150, Mir1894, Mir1900, Mir1905, Mir191, Mir1934, Mir1938, Mir1982, Mir207, Mir21a, Mir25, Mir26b, Mir3069, Mir3107, Mir339, Mir423, Mir425, Mir451a, Mir486, Mir5121, Mir5122, Mir5123, Mir5136,
Mir697, Mir707, Mir876, Mir93, Mitd1, Mix23, Mlh1, Mlst8, Mlycd, Mm2pr, Mnt, Mob1a, Mob4, Mogs, Mpdu1, Mphosph10, Mphosph9, Mppe1, Mpst, Mrm1, Mrnip, Mrpl12, Mrpl24, Mrpl30, Mrpl48,
Mrpl49, Mrpl51, Mrpl52, Mrpl53, Mrps12, Mrps18b, Mrps27, Mrps34, Msh4, Msmp, Mst1, Mt1, Mt2, Mtch2, Mterf3, Mtf1, Mtfr2, Mtg1, Mtif2, Mtmr10, Mtpap, Mtrfr, Mttp, Mus81, Mvd,
Mxd3, Mycbp2, Myl12b, Myl6, Myo1c, Mzt1, Mzt2, Naa16, Nab2, Nabp1, Nagk, Napa, Narf, Nars1, Nars2, Nasp, Nat10, Nat14, NAT6, Ncapd2, Ncapd3, Ncaph, Ncln, Ncoa2, Ncoa4,
Ndor1, Drg1, Ndst2, Ndufa13, Ndufa2, Ndufa6, Ndufa7, Ndufaf3, Ndufb10, Ndufb2, Ndufv3, Neat1, Necap2, Nek2, Nek8, Nelfa, Neurl3, Nfatc2ip, Nfatc3, Nfe2l2, Nfs1, Nfya, Ngrn, Nhlrc4, Nicn1,
Nipa1, Nkiras1, Nkpd1, Nktr, Nme1, Nme3, Noct, Myc, Nolc1, Nomo1, Nop10, Nop2, Nop56, Nop58, Nosip, Npc2, Nploc4, Npm1, Nprl2, Nradd, Nrdc, Nsmce4a, Nsrp1, Nsun4, Ntn3,
Nubp2, Nucb1, Nucks1, Nucleolin, Nudt19, Nudt22, Nudt5, Nufip1, Nufip2, Nup133, Nup160, Nup62, Nup85, Nxpe4, Nxph2, Oard1, Odad3, Oga, Opa3, Or10h5, Or10v5, Or1ad6, Or2r11, Or2w3, Or52s19,
Or6z3, Or6z5, Orai3, Orc1, Orc2, Orc3, Orc5, Orc6, Ormdl1, Osgep, Osgepl1, Oxld1, Oxsr1, P2rx4, Pabir1, Pabpn1l, Paf1, Paics, Paip2, Parp16, Particl, Paxbp1, Paxip1, Pcbp1, Pcdh7,
Pced1a, Pcf11, Pcid2, Pcif1, Pcmt1, Pcmtd1, Pcna, Pcnp, Pcyt1a, Pcyt2, Pdcd2l, Pde6d, Pdf, Pdia2, Pdss2, Pdxk-ps, Peak1, Peg3, Pex3, Pex39, Pfkl, Pgam2, Pheta2, Phf10, Phf12,
Phlda1, Phrf1, Phtf1, Phtf1os, Phykpl, Pign, Pigq, Pigt, Pih1d1, Pik3r2, Pim1, Pira11, Pira4, Pira7, Pitpnc1, Pitrm1, Pkd2l2, Pkm, Plekha4, Plekha6, Plekhj1, Plekho2, Plxnc1, Pmf1, Pmm2,
Pms1, Pms2, Pno1, Pnpla6, Pofut4, Poglut2, Pold1, Poldip3, Polg, Polg2, Poli, Polr1g, Polr2a, Polr2i, Polr3e, Pomt1, Pon1, Pot1a, Ppan, Ppargc1b, Ppat, Ppia, Ppib, Ppih, Ppp1ca,
Ppp1r10, Ppp1r12b, Ppp1r13l, Ppp1r15a, Ppp1r15b, Ppp2r3c, Ppp4c, Ppp4r3b, Ppp6r1, Ppwd1, Pradc1, Prc1, Prcd, Prcp, Prdx1, Prdx2, Prdx3, Prdx5, Prdx6, Prelid1, Prkab1, Prkag1, Prkcsh, Prkd2, Prkdc,
Prorp, Prorsd1, Prpf38a, Prpf38b, Prpf6, Prr11, Prr12, Prr7, Prrg2, Prrt2, Cap1, Prx, Psat1, Psg16, Pskh1, Psmb2, Psmc5, Psmd1, Psmd2, Psmd4, Psmd5, Psme1, Psme3, Ptbp1, Ptcd2,
Ptdss1, Ptdss2, Ptger1, Ptgr2, Ptma, Ptp4a1, Ptpa, Ptpn6, Ptprcap, Ptrhd1, Puf60, Pygo2, Qars1, Qpctl, Qrich1, Qtrt1, Rab18, Rab24, Rab26os, Rab30, Rab5b, Rab5if, Rab6a, Rabac1, Rabggtb,
Rabif, Rabl2, Rabl3, Rac2, Rack1, Rad23a, Rad50, Rad9a, Ralbp1, Ramac, Ranbp1, Rap2a, Rars2, Rasl10a, Rassf7, Raver1, Rb1cc1, Rbbp6, Rbm12b2, Rbm14, Rbm15, Rbm22, Rbm25, Rbm26, Rbm33,
Rbm39, Rbm42, Rbm5, Rbm6, Rbm7, Rc3h2, Rccd1, Rchy1, Rdh14, Rdm1, Reep5, Relch, Retreg2, Rfc4, Rfesd, Rgs20, Rgs9bp, Rhbdd1, Rhoa, Rhof, Ric8a, Rita1, Rmi1, Rn4.5s, Rnaseh1,
Rnaseh2a, Rnaseh2c, Zfp36, Rnf145, Rnf151, Rnf167, Rnf225, Rnf4, Rnf44, Rnf5, Rnft1, Rnpc3, Rnu11, Rnu12, Ro60, Rogdi, Romo1, Rpa3, Rpap1, Rpl10, Rpl10a, Rpl11, Rpl12, Rpl13, Rpl13a,
Rpl14, Rpl15, Rpl18, Rpl18a, Rpl19, Rpl21, Rpl22, Rpl22l1, Rpl23, Rpl23a, Rpl27, Rpl28, Rpl3, Rpl34, Rpl34-ps1, Rpl36, Rpl36a, Rpl37, Rpl37a, Rpl4, Rpl41, Rpl5, Rpl7a, Rpl8, Rpl9,
Rplp0, Rplp1, Rplp2, Rprd2, Rps11, Rps12, Rps13, Rps15a, Rps16, Rps17, Rps18, Rps19, Rps2, Rps20, Rps23, Rps27, Rps27a, Rps27rt, Rps28, Rps29, Rps3, Rps3a1, Rps5, Rps6, Rps6kb1,
Rps7, Rps9, Rpsa, Rraga, Rrm1, Rrm2, Rrp12, Rrp36, Rrs1, Rsbn1l, Rsl1d1, Rsph6a, Rsrc2, Rsrp1, Rsu1, Runx1, S1pr4, Saal1, Sac3d1, Sack1d, Sack1e, Sacm1l, Samd10, Samd14, Sap30,
Sars2, Scamp3, Scamp4, Scand1, Scarna13, Scarna2, Scarna6, Scfd1, Scn5a, Sco2, Scrib, Sde2, Sec14l1, Sec23a, Sec61g, Secisbp2, Selenbp1, Selenbp2, Selenos, Selenow, Selplg, Septin2, Serbp1, Serinc4, Serpina3n,
Spic, Sertad1, Setd1b, Setd5, Setdb2, Wbp4, Sf3a2, Sf3b1, Sap130, Sf3b4, Sfi1, Sfpq, Sft2d3, Sgf29, Sgo1, Sharpin, Shisal1, Siglece, Ska2, Skp1, Slbp, Slc13a2os, Slc16a10, Slc16a13, Slc17a9,
Slc18a1, Slc23a3, Slc25a11, Slc25a17, Slc25a21, Slc25a3, Slc25a38, Slc30a10, Slc33a1, Slc33a2, Slc35b1, Slc35f5, Slc37a4, Slc39a9, Slc3a2, Slc40a1, Slc43a2, Slc43a3, Slc45a1, Slc48a1, Slc4a1, Slc6a9, Slc72a1, Slc9a1, Slx4,
Smarca5, Smc2, Smc2os, Smc3, Smc4, Smcr8, Smdt1, Smg5, Smim1, Smim3, Smndc1, Smpd1, Snapc5, Snca, Snhg1, Snhg10, Snhg15, Snhg3, Snhg5, Snhg6, Snhg8, Snhg9, Snora21, Snora24, Snora31,
Snora33, Snora52, Snora62, Snora64, Snora65, Snora68, Snora70, Snora78, Snora81, Snord100, Snord104, Snord110, Snord12, Snord15a, Snord16a, Snord2, Snord22, Snord23, Snord32a, Snord33, Snord34, Snord35a, Snord35b, Snord42a, Snord42b,
Snord43, Snord45b, Snord45c, Snord47, Snord49a, Snord49b, Snord4a, Snord52, Snord57, Snord65, Snord68, Snord72, Snord73b, Snord83b, Snord87, Snord96a, Snrnp200, Snrnp40, Snrnp70, Snrpd2, Snrpd3, Snrpg, Snupn, Snx17, Soat2, Acat2,
Sod1, Sod2, Son, Sord, Sp1, Spag9, Spc25, Spg7, Sphk2, Spib, Spink10, Spmap1, Spmip11, Spns2, Sppl2a, Sprtn, Spsb2, Spsb3, Sptb, Sptbn4, Spty2d1, Sra1, Add1, Srek1ip1, Srgap2,
Srp19, Srpra, Srsf2, Srsf3, Srsf5, Srsf7, Srxn1, Ssu72, St3gal2, St3gal4, Stat2, Stat6, Stimate, Stk11, Stk16, Stk25, Stmp1, Stradb, Stt3b, Sugp1, Sugt1, Sumf2, Supt4a, Supt5, Swt1,
Syf2, Syngr2, Syngr4, Syvn1, Tacc3, Taf10, Taf12, Taf13, Taf15, Taf1d, Tal1, Taldo1, Tarbp2, Tardbp, Tars3, Tasp1, Tbc1d13, Tbc1d17, Tbc1d24, Tbcb, Tbck, Tbrg4, Tbx6, Tcaim, Tcea1,
Tcf25, Tcp11l2, Tcta, TCTE3, Tdrd3, Tedc2, Tektip1, Tent2, Tfdp1, Tfrc, Tgfb1, Tgfbrap1, Thada, Thap2, Thap6, Thap7, Thoc1, Thumpd1, Thumpd3, Tial1, Tigd5, Timm17a, Timm29, Tkfc, Tlcd1,
Tlnrd1, Tmbim1, Tmbim6, Tmc6, Tmc8, Tmed1, Tmed4, Tmem126a, Tmem126b, Tmem129, Tmem143, Tmem147, Tmem14c, Tmem179b, Tmem181a, Tmem183a, Tmem185b, Tmem186, Tmem203, Tmem208, Tmem230, Tmem235, Tmem250, Tmem270, Tmem67,
Tmem79, Tmem80, Tmem86b, Tmem91, Tmf1, Tmod3, Tmpo, Tmprss9, Tmx1, Tnk2os, Tnpo2, Tnpo3, Tnrc6b, Tnrc6c, Tob2, Tomt, Top2a, Top3a, Topors, Tor1aip1, Tor1aip2, Tph1, Tpi1, Tpp2, Tprg1l,
Tra2b, Traf7, Trak1, Trak2, Trap1, Trappc1, Trappc2b, Trappc9, Trex1, Triap1, Trim10, Trim15, Trim25, Trim28, Trim56, Trim59, Trim8, Trir, Trmo, Trmt10a, Trmt11, Trmt112, Trmt1l, Trmt2a, Trmt44,
Trp53, Trpt1, Tsacc, Tsen34, Tsg101, Tsn, Tspan32, Tspoap1, Tssc4, Tssk6, Tst, Ttc1, Ttc14, Ttc23, Ttc9b, Tti2, Tuba1b, Tuba1c, Tuba4a, Tubb4b, Tubd1, Tubgcp5, Tut1, Twf2, Twsg1,
Txn1, Txndc9, Txnip, Txnl1, Txnrd2, Tyw5, Tzmp1, Ubb, Ubc, Ube2c, Ube2d-ps, Ube2m, Ube2q2, Ube2s, Ube2t, Ube3a, Uba52, Ubn2, Ubtf, Ubxn4, Uchl5, Uck1, Uckl1, Ucp2, Ufsp1,
Ulk4, Umad1, Unc50, Unc93b1, Unk, Uqcc5, Uqcrh, Uqcrq, Urgcp, Uros, Use1, Usf2, Usp14, Usp29, Usp35, Usp48, Usp8, Uspl1, Vamp8, Vars1, Vasp, Vcpip1, Vdac1, Vill, Vipas39,
Vma22, Vmn2r29, Vps16, Vps26b, Vps28, Vps35, Vps4b, Blm, Vps52, Vsig2, Washc2, Wasl, Wbp1, Wbp11, Wdr12, Wdr38, Wdr48, Wdr5b, Wdr62, Wdr73, Wdr76, Wfdc6a, Wfikkn1, Wipi2, Wnk4,
Wrap53, Xkr5, Xrcc5, Yars2, Ybx3, Yif1b, Yipf2, Yod1, Ypel3, Zbtb11, Zbtb11os1, Zbtb2, Zbtb32, Zbtb37, Zbtb47, Zbtb9, Zc3h10, Zc3h4, Zc3h6, Zc3hav1, Zcchc17, Zcchc9, Zcwpw1, Zdhhc5, Zfand2a,
Zfand2b, Zfand3, Zfas1, Zfc3h1, Zfp1006, Zfp110, Zfp119a, Zfp119b, Zfp120, Zfp146, Zfp207, Zfp260, Zfp296, Zfp316, Zfp335, Zfp36l1, Zfp39, Zfp513, Zfp526, Zfp566, Zfp574, Zfp592, Zfp607b, Zfp617, Zfp64,
Zfp646, Zfp652os, Zfp655, Zfp668, Zfp687, Zfp691, Zfp696, Zfp729a, Zfp738, Zfp780b, Zfp784, Zfp788, Zfp790, Zfp809, Zfp821, Zfp839, Zfp865, Zfp866, Zfp868, Zfp869, Zfp874b, Zfp94, Zfp942, Zfp943, Zfp958,
Zfp959, Zfp963, Zfp975, Zfp976, Zfp981, Zfp983, Zfpm1, Zmynd11, Znfx1, Zpbp, Zranb2, Sp2, Zrsr2-ps1, Zswim3, Zswim9, Zwilch, Zwint
